decreased protein phosphorylation during cellular response to UV
Schizosaccharomyces pombe, PomBase single-locus phenotype annotations

A cellular process phenotype observed in the vegetative growth phase of the life cycle in which the phosphorylation of one or more specific proteins, or of specific protein sites, occurs to a lower extent than normal during a cellular response to ultraviolet light.

Identifier: FYPO:0004228
Synonyms: decreased protein phosphorylation during cellular response to ultraviolet light; decreased protein phosphorylation during cellular response to UV during vegetative growth; reduced protein phosphorylation during cellular response to UV
Parent terms: is a decreased protein phosphorylation during vegetative growth

Genes whose perturbation gives this phenotype (6):
- gcn2 (eIF2 alpha kinase Gcn2): gcn2delta (deletion, Western blot assay) PMID:26493332; gcn2delta (deletion, Western blot assay) PMID:17369398
- set9 (histone lysine H4-K20 methyltransferase Set9): set9delta (deletion, western blot used in manual assertion) PMID:19250904
- sty1 (mitogen-activated protein kinase Sty1): sty1delta (deletion, Western blot assay) PMID:9154834
- crb2 (DNA repair protein): crb2deltaC (partial_amino_acid_deletion, Not assayed or wild type, Western blot assay) PMID:14739927; crb2delta (deletion, Western blot assay) PMID:14739927
- pdp1 (PWWP domain protein Pdp1): pdp1delta (deletion, western blot used in manual assertion) PMID:19250904
- rfc3 (DNA replication factor C complex subunit Rfc3): rfc3-1 (amino_acid_mutation, Not assayed or wild type, microscopy) PMID:10588638
